# KDM5B (lysine demethylase 5B) (part 1 of 5)

Organism: Homo sapiens
Source: TFLink, small- and large-scale evidence

Targets (15635):
BAG1, REN, ARF1, SLU7, CLIC3, CRTC2, KRR1, CRYBB2, KDM6A, OSBPL3, ZNF568, NUP133, PYGO2, VAX1, DNAI3, ARL8A, PAF1, RBMX2, MC3R, SLC12A6, BRD2, NUP153, PSG8, WDTC1, CTSS,
WASHC5, FKBP1A, YIF1A, SLIT3, ANKRD6, CPAMD8, TAOK3, EEF1AKMT2, ZBED8L, RYBP, PFDN6, BCAT1, CYB5A, ST14, MAP3K12, HSPA4L, TYK2, RPS10, TRMT5, CDPF1, TSEN54, PGGT1B, SFSWAP, CYB561D1, DENND3,
EPN3, MIEF2, PMS2, HS6ST1, HDAC11, ZMYM5, TMPRSS9, OGDH, S1PR2, PNPLA5, HNRNPR, AS3MT, ZCCHC14, USP2, LGI3, ORC5, ZNF337, ZFAND1, ZNF106, RB1, NTN1, KIF25, UMAD1, NDUFA13, CCDC8,
MS4A3, PIP4K2C, MIP, HIGD1A, MBD3L1, FGF2, CD99, CPLANE1, NFKB2, FAM107B, NOTUM, TMEM205, FBXO5, KCNQ2, CDA, IMPDH1, CACNG4, MFSD8, KCP, CAPZB, DPY30, RAB40C, SNRPB, CAT, GDPD3,
GTPBP10, OSCP1, ANXA4, GZMM, MMP11, CCDC188, GOLGA4, CIAO1, COL11A2, IL15RA, PLXND1, EOMES, AKAP6, NUCLEOLIN, BBS12, MCU, KRT80, CDS2, PURA, SLC66A2, KYAT1, AOPEP, RPL27A, G2E3, ZSCAN29,
SYNGAP1, ZSCAN2, PEX1, SLC25A29, ZNF17, TTYH1, MTMR3, ABITRAM, AHRR, GRIP1, AP4M1, PPP1R42, TXNDC12, ANXA5, HEATR5B, NEUROD4, ID1, ZNF577, MNS1, VPS37D, SDHD, DMXL2, MAP4, SDF4, GNG14,
PICK1, CXADR, UBE2F-SCLY, IGLV3-12, ARMC6, SLC1A3, PRR27, GABPB2, RIPK4, RBL2, RPL13A, ERBIN, NDEL1, GXYLT2, IGSF9, GIGYF2, PLXDC2, SLC51A, ZNF528, RNPS1, HPF1, CLVS1, EEA1, MYOCD, SPHK2,
DUSP15, ATP5MK, ZBED5, SAMD15, PRKACA, MPP3, CDC6, GGPS1, TEX10, ZNF446, SIRT3, NALF2, PNN, MMS22L, PARP14, PER2, RCAN3, LDHAL6A, SCPEP1, TRPV3, PCDHGA10, STARD13, NPY2R, RRAS2, CNGA4,
MN1, SLC4A11, GRIK4, GNPNAT1, MBNL2, ZNF383, RNH1, ABHD4, COPS5, CLDND1, KLHDC4, TBCD, MYDGF, SPRY1, ACTA1, ATP13A5, DOK1, GNPTAB, EXOG, SLC12A9, FEM1C, RPS6KA3, NPPC, NELL2, ZNF527,
TSACC, KIAA1614, ALOX15, CSNK1A1L, UBLCP1, GLRB, CCNK, ZNF706, MRGPRF, HTATSF1, ZNF816, FBLIM1, NBPF19, MAFF, SLC17A6, NEK5, APOBEC3C, INHA, RPS24, TRIM36, SGCB, PDZD8, HOXA1, DENND2A, TBXA2R,
GRHL3, LMO7, H2BC12, BCL3, SMIM32, ZNF470, PARP2, GBGT1, FGFR3, EMG1, INTS11, NF1, LCA5L, UBE2I, CCDC22, THAP7, ZFYVE27, TET1, SLC17A2, CCNY, UBE2QL1, NEUROG3, TMPRSS3, SOX17, MEPE,
EME1, POU4F3, DBI, LAMA3, PYROXD1, C1S, LOC402624, PKD2, FTCD, SEMA4B, GRIN2C, DDX18, POMGNT2, CTSV, ADGRA1, UBE2V2, COX7B, UTP14A, PLEKHA8, GLB1, NDUFA1, CHCHD1, POLR1B, GPR61, RPL39L,
HOXA6, FZD3, PACC1, IGF2R, CCDC7, P2RY11, SGTB, CNOT12, TRIM58, TP53BP1, ZNF737, KIF21B, THEM6, FGGY, DACT2, TOP1, AHNAK2, WDR93, FAM131B, FAT3, SGSM1, OXNAD1, SEC61B, CHKB-CPT1B, DLX2,
PRAC2, SRBD1, SVOPL, SLC5A1, PRRT4, TLR1, CHUK, C7orf25, ADO, MTARC1, THOC7, TMEM210, TSLIG1, TSPOAP1, C1orf52, ZNF69, ARMCX3, C22orf46P, LHX2, MAD2L1BP, FAM234B, B3GNT7, ZNF16, SORBS1, MFSD1,
WDR44, ZFC3H1, CATSPERZ, FANK1, C11orf86, UGT1A5, SPINK7, SAXO6, LSM14A, RPRML, TRIM15, HIC2, TMEM38A, ACER1, ERCC6L2, BYSL, METTL2B, TCHP, SIM1, MMGT1, ZNF778, EPS8L3, MYORG, ASPDH, SLC37A2,
ALG1L2, BNIP3, ARMC5, GPA33, FLCN, PTP4A2, MAEA, SS18L2, PSMF1, GIPC2, C8orf33, EYA2, ATL2, C5orf24, RGS6, DACH1, AK1, SMAD6, GABBR1, FOS, KRT4, GPR37L1, ASB4, LRRC17, FAM167A,
ZNF398, RHPN1, ADGB, ELMO2, SDK2, RPS6KA2, ARHGAP9, SOD3, RENBP, ITIH5, PPFIBP1, LRRIQ3, CYP2S1, PAEP, H3-3A, CCDC126, SEMA4D, HAO2, CHEK2, ANKRD20A1, PSMA6, GPR180, LCN9, RPN2, PITHD1,
SSPOP, ZNF311, FOXJ3, SP5, LHFPL2, CYBA, HNRNPU, DNM1L, GTPBP8, VPS52, ZFHX3, MST1R, S100A2, CCDC163, TRAPPC2L, PEG3, ZCCHC17, SAMD10, DOK3, HBE1, SLC4A9, SYNE2, EEIG1, NSUN2, AMOTL1,
ARL15, CCDC187, EIF4ENIF1, HPS4, AVPR1B, C12orf43, OTOP2, CHDH, NCAN, MRM1, ZNF334, PCMTD1, L3MBTL1, UQCRB, KCNN1, ZNF829, TMEM40, CFDP1, DDX23, PGLS, CACYBP, UBE2L5, DNAJC5, ZNF608, SPRY2,
GSN, PTPN18, SCRT1, TMEM68, TXNDC5, NELL1, NSUN7, CDK11A, DHX16, DHFR, PPP1R13L, SLC17A5, AK9, WHAMM, DOK7, SLC25A46, VMO1, KCNAB3, MEDAG, FSIP1, PKLR, BCAS1, ZFP36L1, VPS37C, WDR47,
PI4K2A, SELENOO, TMEM33, EFNB1, NECTIN3, CISD3, IQCM, IQCK, NLGN4X, SSH3, FZD4, PARD3B, NAF1, GATA6, AQP11, DALRD3, AGAP3, EFR3B, TLL1, NAV2, DNASE1L2, MERTK, BLOC1S1, CCDC66, INPP5D,
MED18, SHTN1, LCN12, TOR1AIP1, CDK7, SEC61G, RIPOR1, PLCG2, EFNA1, E2F6, CSTPP1, FBXO33, CCDC88B, ATP6V1C2, FRMD4B, BICD1, RPS10-NUDT3, FOXB2, RARS2, CREG1, OSTM1, EFCAB10, MPST, FECH, LHFPL4,
LGR6, PGPEP1L, MINDY4, MT-ND4L, ARHGAP22, OMA1, IGF2BP2, TIPE2, FLII, LMBR1L, TP53INP1, SNRNP48, DNAJC9, ALOXE3, CGA, TCEANC, SUN1, ADAMTS17, LYPD6B, ZBTB17, ASRGL1, TMTC1, STMN3, STAU2, ARB2A,
SYN2, OSBPL9, SEMA3E, PRTN3, ELP6, UNC45A, ZNF891, MEIG1, DHDDS, NPIPB2, EGR1, RALYL, UTS2R, NUP35, RGP1, PCNA, ANAPC13, MOGAT2, LMAN1, ADGRF1, ERCC8, PREP, TK1, ANKRD54, MISP3,
HDDC3, PILRA, HTR1A, CCDC34, BRINP3, MLPH, EFHC1, SYT17, RNASE4, ZFP30, ZNF274, ZNF439, PLEKHM3, KISS1R, FBXL12, MTMR12, PTGER1, MUC5B, SRM, JUN, EIF3M, SNX22, TMEM63B, MTUS1, HCRTR2,
ZDHHC23, DHCR24, SRPRA, ERI1, CELSR2, LDLR, ZBED1, SELENOH, CITED1, ARHGEF2, C8orf74, ATXN2, LMF1, ZEB2, WFS1, SDE2, CCDC121, GCK, DNAL4, SP7, QTRT2, GABRD, SULT1E1, SPAG16, MRTFB,
WDR46, VOPP1, TP53TG5, LAMB3, SPTBN5, HNRNPUL1, BMPER, SLC8A3, PEDS1, FKBP10, ZSWIM4, EVI5, PIGX, ZBTB9, PRPSAP2, NEIL1, XDH, CCDC92, GORAB, CAMKMT, CLDN1, RIMKLA, VAMP8, MS4A7, DIP2B,
CD34, AQP10, KCNK13, POLR2J3, FBXW4, SHANK1, YTHDF1, TSPO2, GFY, KLK6, SLC38A11, SARM1, ITGAM, CPN1, ARRDC2, PPWD1, FAM89B, DHPS, KNTC1, OFD1, TOE1, PMVK, SCUBE3, LOXL3, ADGRB3,
PIP5KL1, SLC25A25, UBASH3B, IL17D, CHD1L, NDRG3, ACSF2, EIF3L, INKA1, C1QL1, SIRT2, RPL8, MAP3K11, B3GALNT1, SPAG6, ACTR1B, IL18RAP, NANS, ZNF517, MAK, ZNF713, TREML4, PHF8, OST4, DBN1,
COL1A1, GOLT1A, PCDH18, TLCD4-RWDD3, CTSH, COX7A2, NTF3, XPNPEP2, DRC5, TSGA10, RAC2, FUOM, DRAXIN, POC5, CHST6, UTP4, ACSM3, TGFBR3L, OGA, LUC7L3, GAN, SPNS3, MGST3, WDR17, LGR5,
FNIP2, PPA1, LHX6, CCDC59, TTC23, DSTYK, DERL3, LRRC37B, TRAV4, SEPTIN10, SH2D4A, DRC11, GDPGP1, SCRN3, KREMEN1, HOXD3, TMEM117, METAP2, WNK3, GID8, STN1, LRRC47, MIEF1, FHDC1, MINDY2,
GPAA1, ANKRD36C, GJB2, TNNT2, DNAJB12, MKRN3, EPHB3, LRIG3, CLN6, TSPYL1, PLD1, GJC2, PRIM2, FIGNL2, ABHD2, TBCC, PTCD3, BRD8, IER5L, PPTC7, KBTBD6, PSENEN, SLC5A10, RBP4, PTH1R,
RAB12, LGI2, CDCP1, TYW1B, GLYR1, CDCA4, KIF27, SPDL1, ITGA2, TOMM20, ACAD11, CRYZ, ERAS, NUBP2, WHRN, BOP1, NEK10, GYG1, PPIC, TRAPPC8, ZCCHC10, SPINT2, CDKN3, STAB1, RUFY1,
PPFIA2, SAFB2, DPF2, ODAD2, DARS2, LSM3, PUF60, YLPM1, CHRD, CRAMP1, MUC1, SMIM10L1, PDS5B, ANO10, EXOC6, PTPRA, KIF5B, SLC43A2, UGT2B15, KCNK2, IRS4, EFCAB5, GRIN1, CUX2, HMGN4,
MAN1A2, FBXL14, AZU1, SEC14L1, CLSTN1, MANBAL, METRN, NADK2, ETNK1, MAP7D2, PLK3, DONSON, PARD6G, MAPK12, CXCR6, NAP1L2, NDUFA3, CHST12, RAD51AP2, RNF19A, MGAT4B, ZNF623, PLD4, BIRC5, DCLRE1C,
CRADD, ZDHHC13, TPH2, ADAP1, THAP2, C1QL3, CDC25B, GMFG, ROR2, LRRFIP1, INMT-MINDY4, STAG3, CFAP141, SRGAP2, SYNDIG1, CRABP2, HMSD, DTX1, FTCDNL1, PAAT, MPHOSPH9, RGS12, RELA, ACTN3, SLK,
TMEM114, HAPLN1, ATF5, FBXO45, KRTAP5-5, CAMTA1, ARHGEF39, ASB9, NPAT, ITPKA, DNAJC2, NCBP2, THG1L, CLK1, AUP1, SH3BP5, CYP4F22, COL25A1, ATP11A, TCEAL1, DNAI4, FAM120B, NDUFV1, MAP7D3, ACP3,
IL1RN, TRAJ12, IGSF1, HOXB2, ZNF593, MTCL3, SUGCT, TRIM8, CCDC71, FCRLB, PIP, PLAAT3, AKAP1, ZNF30, TTLL4, DNMT1, EHBP1, PRR3, CTTN, CC2D2A, TREX2, GMNN, FAM24B, BRD10, PKDCC,
IFT56, ZCCHC4, SLC35A3, GBF1, VRK3, YAP1, NACA, TCAF1, SATL1, TSPAN15, FOXP2, RAB22A, MED29, TRIM7, PPP5D1P, ZNF662, UBE2Q1, BCLAF1, IFNGR2, NMB, AUTS2, NDUFB6, CDC42BPG, ACOXL, ZNF711,
RPP25, ZNFX1, PPM1G, SH3GL2, HIPK2, USP22, ATP6V0E1, NEGR1, ALKBH4, KCNH4, TMEM71, TNFRSF12A, SYNJ2BP-COX16, ETV3, DISP2, EDA, IRF4, LY6D, FLNB, PTPN2, RIMOC1, CHST10, MYO3A, PLSCR1, GNPDA2,
BCL11A, SEPTIN11, MEIS2, HINT3, EIF2D, STK3, SAGE1, EIF2AK4, ADAM10, TUBA4A, CCDC87, PRRT3, PLTP, RESF1, FOXJ2, KCNJ1, ANAPC2, HCST, ZNF780A, MTERF4, SLC60A1, ATXN10, TLE6, ENKD1, SMIM8,
VASH2, COMP, SGCA, SIKE1, RBM12B, CAB39, PPP2R5D, ZNF25, G0S2, LIME1, MT1H, IGFN1, STEAP2, TRMT61B, PUS3, CFD, RHOB, CDC25A, TBX3, CREB3L4, NCMAP, ETF1, H2AZ2, PSMD14, ZNF461,
PPIL2, PTF1A, ZFP69, SLC16A1, PPP2R2B, KCNA4, SLC25A48, CHAC2, EEPD1, DPPA2, XRCC6, TRPS1, KDELR2, PIR, AKR1B1, RFC1, SWI5, NT5DC2, ADIPOR2, PDE4B, JAM3, H2BC9, HSD17B1, ZMIZ2, LGALS9,
WDHD1, TOM1L2, GON7, RUNX1, USP30, BICD2, THBD, CFAP45, BTK, ANKRD63, ZNF442, ZNF148, KCNV1, RAB2B, TBPL2, SYTL3, LAG3, LMAN2, PNPLA3, CFAP99, CENPS-CORT, EPPK1, FAXC, DMAP1, UBALD2,
LYPD5, TSPAN17, E2F4, TRIM21, EMILIN3, SPMAP2L, STK32C, PIP4K2A, GPN1, NUDT12, PCTP, TTC34, ADD1, POLR1G, GPBAR1, SNX5, ICAM4, DDX43, MYBL2, IL4I1, CLCNKA, CDADC1, ZNF582, RHCG, ACACB,
MUCL1, CDKN1C, CAND2, AURKA, BATF3, ST7L, PLXNA3, ZNF616, PROCA1, TRIM28, CRYBG3, PRR5, TARBP1, MAPKAP1, FLOT1, SLC10A3, ATG3, EFNA3, HELT, ATP2B4, CNPY4, GSTZ1, PRSS56, RASA4, DNAJB2,
SCGB2A2, HIBADH, ARSA, RABL2A, PDE4A, GDAP1L1, OTOR, ATP5MJ, TRAPPC10, PRAF2, SLC25A24, THADA, NR6A1, SHQ1, GADD45A, ALDH1B1, HYOU1, FXYD2, RCBTB1, TMX4, FEV, C1orf94, ERG28, CD44, POLR3F,
SIK3, GCAT, ZNF611, SGK2, SELL, PDE5A, ZFR, ACTR3B, NR4A1, ADGRG1, PAGR1, MAVS, GOLGA6L2, HSD17B12, TLR7, THSD1, ADAMTS19, MT-ND1, CXorf38, TM4SF19, AKAP11, NKX2-1, PKD1, ZNF497, ATG9B,
MIF, PDX1, NDUFAB1, FANCE, CNOT7, KCNJ12, ITGB3, SLC25A51, SRR, ZNF347, TTC7B, CDH12, CCDC86, ARMC8, TTC29, TJP3, AJAP1, CHTF8, ANGPT1, NPLOC4, SIX4, DAPK3, RNF185, RNF11, PCP2,
LSM12, CELSR3, CLCC1, GUCA1A, MAGEH1, NCR3, OSCAR, SLC36A1, OBSL1, TMEM80, PLAAT1, CRIM1, DLL4, PINX1, WAPL, C2orf72, BTBD1, FTSJ1, ALG5, MAN2B2, PSD3, ZNF559, ADA2, NOP10, HLF,
NEK6, NAA35, SLC20A1, DNAH11, MAU2, POLR1F, PARPBP, CDIPT, RMDN2, EMC9, PMAIP1, BRCC3, COX7A2L, UNC45B, OSGIN2, CDKN1B, INTS14, PANK1, C10orf90, SRSF2, RSPH14, ITPR1, ACY3, LGALS3, CFAP52,
ZNF385C, PSMC2, IER2, LRRC46, GUF1, MFRP, TFB1M, RHOBTB3, CRTC1, PDGFA, USPL1, SLC26A4, ASPHD1, NHSL1, ZNF548, SNTG1, CD46, PBX2, DPM1, CSAD, FLYWCH2, EIF3B, DLX6, TMEM223, CAPS,
TEX13C, MT1A, UBE2O, AFG1L, TRAF3IP3, USP17L24, CHIC2, PCDHGA8, MATN4, RTF2, GREB1, CACNA2D3, GPS1, H2BC5, CEP192, LUC7L2, NACC2, ITGA3, NEK3, FOXRED2, LYRM1, TRAP1, TCEA3, TMEM9, TIMM8B,
P3H2, CMPK2, MSX2, MBD2, DPY19L2, COG1, RNF4, FTH1, CCL25, TMUB1, FADS6, PHYHD1, SSC5D, NOL12, ST6GALNAC2, BCAS2, RPL35, ERG, SLC11A2, TMEFF2, HYKK, DRC3, ZNF564, ADRA1B, TNFRSF11B,
F10, XG, PLAA, RASGRP4, IGHV7-81, XXYLT1, ATP5PO, HDHD3, TMEM143, FER, MORF4L2, ORC6, NPFFR1, MFN1, EPS8, BMP8A, NOTCH1, MIB1, ACAP1, KAT14, BANK1, P4HA2, RP9, GPI, CCNH,
B3GNT5, CC2D1B, WSB1, ARHGEF26, SNAI1, TMEM82, CMYA5, MAPK13, MTHFR, HNRNPDL, G3BP1, TMEM44, MAST4, PSMA4, KCNK7, CYP51A1, INTS13, RCN2, ESRP2, NFKBIL1, ARID5A, FSCN1, THOC3, NRSN1, DENND4A,
SEPHS1, UNC93B1, ZNF432, CAPZA1, FUBP1, TTC14, H1-2, RASL10A, CALCR, FASTKD5, SBK2, MSX1, STC2, LRRK2, CD109, RMI2, TEKT4, SERPINE2, ERGIC3, TOP1MT, KAT6A, MAPK15, LOX, GNAS, MT-ND2,
RNF208, SLC9B2, ACTB, TNNI2, PXDN, TXNDC15, APPL2, PLEC, TTYH2, SPECC1L, ATP5PB, SCGB1D2, TMCO6, RNF26, MBTPS1, KIAA0930, ITGB4, BAHCC1, ZNF586, SKIL, CMIP, HTRA3, NSMCE3, ATP1A1, EPCAM,
CLEC2B, SIGLEC12, KCTD16, SLC39A7, PRMT5, ZBTB22, PLEKHA5, PSME2, S100P, SFRP5, GABRG1, LAPTM4B, TMLHE, C11orf21, HRCT1, EEF2K, NGEF, BMS1, RGS5, NRBP1, HOXB3, PPCS, EMC3, CSNK1G3, RBP7,
EIF2B1, SH3BGRL3, PRSS33, HMCN2, XTBD1, DEXI, ZNF165, TDRD6, ROCK1, SYDE2, ATP9B, TTC16, TRAJ61, OBSCN-AS1, B3GNT9, COA3, PTOV1, UGT1A6, TK2, SLC39A11, SH3GL1, LFNG, TMEM127, ANKRD45, MTFR1,
METTL18, HSD3B7, KAT6B, ABCC5, SHISA2, TRIM3, MAMSTR, DZIP3, FAM3A, VRK2, FAM78B, UFM1, STPG1, PRMT9, ZNF671, SLC39A10, DVL3, LIMK1, PAX9, HPCA, ERFL, CD58, SYT11, MDN1, TSHZ2,
C14orf93, SPG21, DDX28, SLC35D4, ARF5, PTMS, URI1, SMURF1, NAA80, CD38, PROKR1, PSMC4, UBE2T, CLDND2, UBB, PPM1L, LAMA2, OR8D4, TMEM278, PRUNE2, NBPF14, ASPNAT, TPPP2, GTF3A, TMEM39B,
COL28A1, CBFA2T2, CENPW, TFE3, WDR3, UBA6, POC1A, TTC28, ADGRA2, PSMD11, OARD1, ABRACL, SNCG, CLEC2L, FOXS1, CDH4, SLC6A1, SPR, NCOR1, SEPTIN6, TMBIM1, APC2, CCDC90B, ENTPD6, MAP1LC3B2,
PROSER2, CRYGN, TRABD2B, WDR4, GJB6, MYOM3, CCAR1, L3HYPDH, COIL, ACBD4, TIMELESS, BARD1, KLF3, KAT2A, ABHD17A, FBXL4, RNF223, NKAP, STUM, EGFL7, MDM4, GSDMD, RPS2, UBALD1, PLCB2,
GLTP, SMPDL3A, CCER1, TATDN3, TNFRSF21, IK, C1QL2, THAP1, CKMT2, NREP, CHD1, ITGAE, RPS25, IFT80, RSL24D1, ST13, CELF4, CCDC157, BIRC6, C21orf58, EHBP1L1, GJA4, MIR9-1HG, S100PBP, LBX1,
C5orf63, TAMALIN, ATM, ZNF525, FUT7, SMIM15, FSD1L, CEP126, EIF2B4, PPP1R35, RELL2, HSPA14, HS6ST3, PLPP1, ARHGEF40, STK32A, DENND2B, NXT1, NEDD9, RAG1, PRKG1, ZNF35, GIT1, ADPRH, ZFP1,
SRSF12, NDUFS1, EXOC8, CCNQ, OTUD4, CHD5, ELP3, IDH1, BMP2K, AARD, STRA6, RCN1, SOX12, TMEM125, FNTA, MEX3A, PHF20L1, ZCWPW2, DCAF8, LTA4H, STUB1, PIK3R4, C6orf47, CYB5D2, CD8A,
PHC2, RBM47, SFRP1, ERP27, NPL, PCYOX1L, SEC14L2, PCDHGB2, OLFML2B, ADA, LY6K, TAP2, TGOLN2, RAB18, RIGI, ISLR2, ANO6, ARHGEF3, WDR59, MORC3, DNAJC14, PPP4R4, LRRC20, PIGK, SULT2B1,
DIO2, SEC24B, GFUS, TMEM221, EN1, ZNF3, PEX19, INTS8, DOCK4, MTMR14, PELI3, ATP13A4, DYNC1I1, FYCO1, TMA16, ECSCR, PSMB9, PAFAH1B3, THOC1, CCDC142, NTS, PODN, DDIT4L, NAMPT, TNS4,
FIZ1, CRLF2, HSF4, PDE4C, LXN, GPR6, TMEM161A, MIPEP, IKZF2, RBM25, GNRHR, DOCK5, CALHM2, FOXB1, DNAAF11, SDHA, MED1, ARFGAP2, EIF3I, ANOS1, LYST, IPPK, TRIM22, IRAK1BP1, EPO,
TCEA2, RAB7A, MMRN2, FAM47E, SUCNR1, RTKN, NOTCH2NLA, RFWD3, STAT4, LYPLAL1, NCAPD3, PGAP4, ELK3, DPF3, MT2A, DEPDC1B, ALPK2, SLC25A14, ZNF316, DERA, WASHC2A, CAPN1, APH1B, LCE2A, NOG,
SBSN, NAA11, RWDD3, SDF2, BRF2, BCL6, MIER3, PCK2, COX6A1, VPS13D, HBD, CCR3, CCDC18, IFT140, DLEU1, IGLV6-57, TIMM17B, FAM167B, DNAI7, PPARGC1A, LYSMD1, COPZ1, SLC25A15, PSMA1, GPC2,
FAM222A, NPY5R, ATG101, OTOGL, GLS, ALKBH3, TRAF1, SEC14L5, KLF15, CEP250, KMO, TRPV4, C5orf15, MDFIC, SEC23B, STK38, GPR39, TRAV41, WLS, PEX5L, HINT2, TMEM184A, GUCA2A, ERICH1, RALGAPA2,
MVK, AQP5, INHBC, LIPH, BBS7, SENP3-EIF4A1, SYCP2L, USP9X, H2BC11, MBD4, PHYHIPL, PIAS4, PPME1, AP5M1, YIPF3, MARCHF10, ASIC3, SS18, ZNF319, PRDX6, IL38, DOP1A, TIFA, MAPKAPK5, C14orf119,
COX10, TBC1D8, HES6, SLC34A3, MAP6, PIAS3, BRAF, STK36, RAP2A, HBA1, LTC4S, TLE5, ALG6, RSPH6A, DYNLT2B, DVL2, BIRC7, CLCN7, NME1, GRIN2A, EXTL3, UBE2D3, GRIK1, FAM185A, DMTF1,
IGSF11, LYPD4, DYNC1LI2, ANTXRL, SNX6, ARAF, LRCOL1, GNG11, DPH7, OLFM2, CDK5R2, ATPAF2, PPP1R18, EHD4, MCM7, NDUFB5, KCNMB4, PKP3, SAXO2, PHYHIP, TBP, SH3PXD2B, IGSF22, EMP2, PHIP,
METAP1, RAI2, HRK, MYL3, ZNF10, ZNF658, PLA2G2F, SIDT1, SEC24C, INTS7, EIF4E3, MARCHF6, ARHGAP17, ERO1B, PSG4, TIMP3, LAMP1, CPSF4, IFI30, EMC8, TBX5, IL18, PRSS50, TTK, COX16,
PPP2R2D, LHX9, UQCC6, NTRK2, AIRIM, SLBP, TRBV9, POC1B-GALNT4, ZNF491, PPP4C, CYP39A1, DHRSX, YWHAH, NDOR1, FERMT3, RCHY1, MOCOS, MMAA, CLK4, CBLC, TSC22D3, PEAR1, TBCE, ACVR1, PEX6,
COPS9, JRK, SESN1, GPD1L, APLP1, TRAPPC13, PIGQ, SEC22C, RPF2, VPS37B, B3GALT4, RPSA, ARHGEF37, NXPH2, NAA25, GGT7, PHTF2, NDUFC1, GIT2, ZKSCAN2, KIF3B, CDC7, ATG13, C19orf12, ANP32B,
SAPCD1, ACKR3, CEP19, DGKQ, TACO1, PYGL, RHBDL1, MID1IP1, DNAJA3, ZNF92, CARINH, REEP3, UBE2L6, USF3, ENAH, ZSCAN26, NRXN3, CUTC, PRMT1, PDGFRL, C3orf86P, AFTPH, MLKL, TMEM254, GLB1L,
PSMG4, ATP23, RFX5, MYO18A, CORO7-PAM16, CHRAC1, IGHMBP2, TAF13, EBF1, XPC, CILK1, RAPGEF4, DYNC1I2, ZFP36L2, LRRC8D, ASCL2, HTRA2, BTD, TRAV1-2, METTL9, YBX3, NCAM1, CELF1, ASPG, TBX4,
POU6F1, SLC25A35, MRPL32, CCZ1, NAXE, BCCIP, MAP3K7, GDAP1, ADSS1, NBEAL1, NDUFA12, FRAS1, HP, CDC42SE1, PTBP2, STX17, VTI1B, BSND, RCL1, ZNF850, DBP, BCL9, TWF2, ZNF221, FAM110A,
KISS1, EPHA7, CRIP1, KANK4, TMEM106A, SHD, PCDHGA4, RLIG1, SHMT2, ITGAL, PDE12, ANXA6, UQCC4, SLC44A2, DDX17, SOX21, STRBP, MAGEB1, EDIL3, FAM90A1, DRG1, SLC27A1, TIMM29, USP37, SVOP,
PKN2, COG4, SLC6A9, HELZ2, ZNF584, KRAS, NECTIN2, PIANP, ARMC7, EBNA1BP2, RAPSN, SUSD1, ASF1B, HSPB9, CEP85, TMEM94, MBP, UEVLD, LEPROT, NUDCD2, DMTN, SPOP, VSTM2B, CNIH2, TBPL1,
TLCD5, SGSM3, MXRA5, TESMIN, TENT5A, CAAP1, COMMD8, TMEM121, CROCC, TPM1, UHRF2, CBX3, TCP11, GATM, TAS1R1, ANO2, SLIRP, IRAG2, USH2A, CLPX, RPL17-C18orf32, EIF2S2, HS3ST3A1, SLC12A4, PPP2CB,
PLEKHG4B, RPL7, FEM1B, GINS4, SGMS1, TNFRSF10B, LINC02693, SEC16B, POLL, MEF2D, ZNF438, SLC35A4, DNAH8, KCNH3, SLC16A6, EIF4A2, UVSSA, ZNF843, ENC1, RNF146, TRIP4, ANGEL1, UTP15, SYP, FKBP7,
PCNT, BAP18, PCDHB7, TRAPPC6B, SF3B1, RNF224, PDGFRB, STIP1, MPPED1, EFNA5, ENTPD2, TRMT10B, RASD1, MRPL53, EREG, MAGEB17, CEMIP2, DHX58, TRPM2, CLMB, KIF11, MOAP1, CDYL, PEBP1, TPP1,
FBXO6, HSPE1-MOB4, EFCAB11, CBY1, UGCG, U2AF2, FBP1, SNRPA1, TEKT1, EPB41, SLC1A4, HSD17B8, ZYG11A, RNF126, CCNP, CCT3, KTI12, UPK3A, GAA, MYO7A, SERINC2, VDAC3, CCM2, SPINK2, UNG,
EIF2S3, ZNF341, AAK1, SNAI2, TMEM60, IMPDH2, PTGR2, EIF2S1, SLC22A3, UBC, YPEL2, GCFC2, SMURF2, GID4, OOEP, STPG3, ZMYM1, SEC11A, WDR26, STT3B, MAP3K7CL, GIMAP8, MCRS1, ZBTB7C, KLF11,
DDX56, RET, TBC1D22B, ZNF117, C11orf16, FGF3, DENND6A, RPEL1, GRK5, PROK2, SYTL1, TUBGCP4, TDRD3, CENATAC, MAL2, PTPRK, NPHP1, HMBOX1, ZMYM3, CERS6, LRRC14B, BMAL2, NLE1, DDHD1, AMD1,
NUDT7, TNRC6A, LMO7DN, SPTSSB, PCSK6, ZNF133, SMIM39, POSTN, WSCD1, LRP6, ILF2, ATAD3A, WDR31, CAPN12, RIOX2, DSC1, ANKRD16, FAM204A, RNF166, GRAP2, UBXN11, ACTRT3, WDR73, RNF121, TBC1D14,
HDAC5, RAB29, THAP9, DIO3, PPM1D, KCNG1, DDX60L, STK11, ZC3H10, INSYN2A, CHRND, SELENOK, ISM2, ASAP3, ADGRB2, SPCS1, RNF150, SLC16A3, TTLL5, ADAT2, FGD5, GPR183, OR7C1, ERP44, SERPINB6,
CRY1, LPIN3, NAV3, IKZF5, SAMHD1, IQUB, IKBKG, ELOVL4, CD59, KCND2, STK24, POLR2I, CD72, PHGDH, KCTD14, CAVIN2, PA2G4, MFAP2, ADPGK, ZNF385B, PLEK2, CTU2, NPHP4, DMRT2, PDE6D,
STRN3, ACTL6A, NAA10, SEPTIN4, MMP14, UNC5A, RHEB, ZNF335, CLOCK, CCNL1, ARHGEF19, CPQ, PPIB, EIF5A2, CNNM3, ATP7B, MMP16, FOXK1, ARMCX2, CCP110, ANKAR, LRSAM1, MKRN2, CACNA1E, IP6K2,
CHRM4, WDCP, KCNG3, ZNF224, MEST, NSUN4, CIMAP3, OAZ3, FLT4, CDHR3, RTN4IP1, VAPA, CHI3L1, CHTF18, CFAP92, E2F2, CD3D, DIRAS3, SCAF4, LIG4, IQCE, SPAG17, LPCAT4, TOR1AIP2, STC1,
MYO15A, PYROXD2, PARVB, RXFP1, ARHGEF28, NOP53, CNKSR1, SMIM20, PPP1R16A, ANKRD12, ZC3H12A, HOXA3, FBLL1, DEPP1, CEP162, MIA2, CHPT1, BCL2L1, COX4I2, MRPL45, NPY, IDNK, NCKAP1, TNFRSF10D, GPR85,
BAX, ZC3H14, SULT4A1, SDC2, SCG2, GALNT6, ZNF708, ADCY8, ALKBH8, NUCB2, CENPP, UBA2, ALDH3A2, ESAM, SYT15, CCDC154, FAM43A, ZNF37A, MICOS10, MRPL36, NUP85, CTBP2, DLST, TMED9, USP31,
CCDC77, NECAB1, RBM48, PCCA, REXO2, CPSF4L, KCNA5, CAPRIN2, ZNF665, STX11, RECQL, FBXO44, DNA2, RFC5, SLFNL1, TGFBR1, UBE2R2, SETDB2, ZNF473, ST3GAL4, CD33, NUDT16L1, SCRT2, KRT9, IPO7,
PCED1A, ELK4, OGFRL1, FPGT, FAM81A, KDR, PRMT2, OVOL2, NARS1, ENDOG, CHD2, ZNF317, MCM9, HAUS4, RBM41, KALRN, CDC37L1, ZNF41, ZWILCH, PGPEP1, SFTPA2, ESR2, EIF2AK3, ENTPD4, LMNB2,
DNAJC4, MAK16, UBQLN1, ARIH2OS, MTF1, ATP5MF-PTCD1, MSMP, ACAT1, RDM1, HACD1, TFRC, HJV, NUP210, COL4A5, SLC35C1, MED10, USP3, BICRA, MRPL15, MCCC2, RABGEF1, SCAMP3, STK17A, NLRP7, SLC52A2,
MAPT, ABCC12, ITSN1, B4GALNT3, NT5C1B, MED13, VAMP2, STIM1, ARFIP1, ZSCAN31, TAF5, LHFPL1, GAREM1, TRA2B, TMEM86B, AAMP, TPM4, ATP5PF, LRGUK, SNX24, NUDT6, PTGES2, YIPF1, PCSK5, E2F1,
AZIN2, USP27X, WDR19, MUC12, PARP6, RETSAT, CTDSP2, PPP2R5C, RETREG3, NDUFA6, NUB1, FKBP3, NWD1, TRBJ2-1, SGSH, SATB2, CRIPTO, NAT9, ALKBH1, ITGA9, IDH3A, IGFBP5, NKX6-2, ZNF91, PPP1R2C,
CARNMT1, NPTX2, SPECC1, ARHGDIB, CPAP, ISYNA1, SLC60A2, ESF1, FMO2, CASTOR2, PFKFB4, CRTC3, FEZ2, SAT1, SEL1L3, SLC9A2, SYCP2, ZKSCAN5, NOX4, ZNF304, ZNF780B, SIGMAR1, SPATA6, EEF1A1, PTK2B,
AIP, WRAP53, COPZ2, USF1, GPLD1, SLC35B3, COQ5, FOXD3, NEURL3, ZNF230, PDIA2, CLP1, CACNB1, ADAP2, NAPG, SWAP70, JMY, SMPD3, HNRNPA1, NFATC1, ZFYVE1, ZNF12, SYNPO2, ATE1, EIF2B2,
RASGRP1, DUS3L, ZMAT5, SF3B5, FAAH, SPHK1, MTMR8, MAN1C1, ICE1, RAPH1, CDH22, SGPP1, GRM2, ANKRD13A, MAPRE1, PKP4, APBB1, RAN, UBFD1, TMEM35B, ANK1, NFIC, TPX2, SLCO3A1, FAM114A2,
ENDOD1, PMEL, TATDN2, PRDM2, RRP12, PNRC2, LTN1, FGL1, MAP2K2, SNX32, NHSL2, EEF2, CSPG5, HMGCS1, TNS2, VSTM2L, PPM1K, SLC31A1, TRAPPC3, DTD1, ANKFY1, SMARCC2, ABHD3, KCNS3, IFI35,
SYNCRIP, ALAS2, ZNF273, TMEM176B, GPSM3, TMEM47, HDGFL3, DMWD, PCDHB5, SLC38A10, CENPU, STARD4, HEXIM1, RASGRP2, PI4KA, PFAS, EMC1, CACNA2D4, RAB33B, PRCP, SLC38A5, TTC23L, SCO1, CNTFR, ZNRF1,
SLC41A3, RTL8B, APOL3, AFF4, MIEN1, IARS1, COL4A1, RNF2, ZNF791, NOD2, DDX1, CHAD, DLX5, KHDC1, GBA1, KCNH5, ICA1, NEURL1B, TMEM86A, RAB23, PRR29, ELP4, ADD2, SLC75A1, MEF2B,
ABCC6, COPA, TRAV5, MTMR10, ZNF8, TUSC2, HINFP, JUP, ZNF644, TOMM34, ZNF48, DRC8, PLEKHA2, VCP, TRAM2, ITGB1BP1, ARPC1A, NOMO2, SNORC, MON2, IGF1R, NXF1, OGFOD2, CINP, PRKCI,
GPSM2, FAM86B1, ARL10, RFX7, FBXO38, CFAP91, SLC7A10, RPS11, LGALS1, CDK17, ERBB3, IL10RA, HUWE1, OR2B11, IGLV1-40, SCG3, DDX46, SPATA18, LHCGR, CD1C, ADAM32, POLR2M, CILP2, NBDY, PLA2R1,
ACAT2, GPD2, SNX9, AGGF1, DMBX1, CBARP, NPEPPS, SH3BP4, MARCKS, CCNB3, NR4A3, RPL38, MCM2, KCNB1, TXNDC9, SH3RF3, CIMIP6, PRND, SH2D3A, MFAP1, DOCK7, COL8A2, KBTBD4, RFPL4B, DLD,
ZKSCAN7, S100A7P3, RXRB, TMOD1, PAQR3, EEF1B2, RALA, TMEM245, ENOSF1, KNL1, ZNF324B, LYSMD4, THBS1, BTBD2, SCARB2, ELAC2, TRPV6, SHISA9, BDH2, PRSS48, RBM17, KLF14, TMX2, ONECUT3, PIK3CG,
FASN, TNFSF9, ATP6V0D2, CEACAM4, DDB2, GCN1, ZFP37, RFX2, SLC30A9, RGMB, CCDC150, CFAP276, ODR4, MACF1, TRNT1, RFC3, TBC1D20, AWAT2, ANAPC10, DNAJC8, ACY1, MTDH, DCAF15, TCP11L2, RPS7,
FAM168B, FOSL2, POU3F1, PUDP, NUBPL, KDF1, DNAJB1, RNF181, PCDHGA9, MUCL3, APH1A, AP1S1, TRAV38-2DV8, DHX38, KRT14, PRIM1, COASY, FNBP1, ZNF283, ZNF783, SLURP1, CHD6, ZNF692, DHRS4L2, LAMC2,
KRT6A, ZBTB16, PSG11, AQR, BEX4, SLC16A4, MFNG, POGK, ZC2HC1C, ZDHHC4, ANXA11, SLC5A6, VAMP3, LRCH4, PFKFB3, OXT, DNAAF2, DRG2, CMSS1, CCPG1, OR7A5, TEAD2, RPS6KB1, PSIP1, ZBTB7A,
PCBP2, AFF2, USP21, GHITM, TFB2M, SLC23A1, PIEZO1, ESYT2, ANKRD28, TIMCC, NDUFV3, SPATS2, HMGXB3, BMF, LCN2, C3orf38, PFN1, SYT1, FEZF1, TRMT2A, PTCH2, SIRT6, HTRA4, DACT3, MATN2,
AVL9, DENND1A, PHF12, ZFP90, TRGV9, SNAI3, CCDC60, TSR2, MLXIP, NDUFB7, SLC6A20, TRAV40, GPRIN2, IVD, ALMS1, STRADB, WWC2, HYAL1, SYT5, GNG5, MSI1, SELENOS, KLHL5, CYP19A1, GATA1,
APRT, CFAP97D1, XYLT2, KCTD1, RAD21, C5orf52, BTG2, NDUFB3, TMEM131L, KRT7, KLHL28, ACCS, ZNF587B, PRKCH, BLOC1S4, CTC1, FNDC10, HCRTR1, ZNF219, ATP1B1, KIF19, KNDC1, PDGFRA, CD248, NSA2,
E2F7, ITGA4, PPP2R5A, SLC16A5, MADCAM1, RPL36AL, SLC41A2, DOC2B, SDAD1, MRPL22, ADAM17, PATL1, LANCL2, ZNF428, ELF4, MVB12A, DNAJC5B, FAF1, LAD1, ZNF613, INPP5E, SLX4, MRPL9, NR3C2, EVI5L,
SF3A3, HSPA1L, BRPF3, TM2D1, DIRAS1, GIPC3, ALDH6A1, ABI2, COXFA4, OTUB1, KPNB1, CAPS2, TEKTIP1, HDIP1, ETS1, CFAP251, TMEM131, STAP2, CLEC1A, FSTL3, WNT7B, TM6SF2, XYLB, CHIT1, TMEM92,
H1-4, ATP5F1A, SRSF8, TAPT1, GAK, CKB, RWDD2A, MAPKBP1, PACSIN2, SMAP2, FOXD1, RHBDF2, DGKE, TBC1D7, ZNF707, FOXP4, ARL16, ADAM33, ARID3C, SUPT6H, ZNF264, ARHGAP1, RIPK1, CCDC27, DEMA1,
DYNC2I1, TLK1, TXNRD1, STK25, IPMK, PKM, ANXA13, GALC, CHN2, DCAF6, TM9SF4, VWDE, RPE65, SMOC2, FEZ1, TMT1B, PCDHA7, ZNF486, CLDN17, GFAP, RILP, GPATCH11, PGAP1, LRRC8B, WDR27,
SACK1F, ARNT, RANBP9, ZNF678, AKAP19, DUSP28, NRIP3, TMEM116, LBX2, CREB3, ROMO1, RECQL5, DHH, NSUN3, TRMT6, SMU1, ULBP1, GBX1, NPW, IL17RE, CHRM1, C20orf204, SLCO4C1, COX4I1, NUCB1,
GRTP1, RPL10A, PALB2, LYZ, ZNF367, ACRV1, MGLL, TDRD1, NHERF2, DDR1, ST20, SMG7, TRAM1, SERPINA10, FAM194C, CMTM2, NSMCE4A, TRPV2, SOX8, GRID2, MTBP, EFHD1, ASDURF, SLC26A1, DPEP1,
JSRP1, JDP2, IGFBP2, OSBPL6, ATP11B, RORB, ZNF718, TES, ITGB5, PALD1, BCAP31, IFT52, B3GALNT2, PELI1, AQP4, ZDHHC19, TOMM40L, PHF6, VBP1, PRICKLE3, MARVELD3, IFNAR2, F12, SLC7A1, ZNF639,
NTSR2, BRIX1, RNF43, MRAP2, DAB2IP, WDR53, TATDN1, STXBP6, GJB3, GUCY2D, ORC1, GPR157, CCDC81, CDIN1, ALPL, ENPP5, TWF1, CTNNAL1, NGFR, HSCB, CALHM6, PIBF1, PCDHA10, PHF19, ANKH
